Organism: Arabidopsis thaliana
Source: miEAA, miRBase Seed family mature

microRNAs (1):
- ath-miR835-5p

microRNA set: UCUUGCA
